Gene list: H3K4me2_T-cell acute lymphoblastic leukemia_hg19_1
Species: Homo sapiens
Database: Harmonizome dataset ENCODE Histone Modification Site Profiles
Set type: histone modification site profile
Association: gene-histone modification site profile associations by modification of histone near gene in cell line
Measurement: histone DNA-binding by ChIP-seq

Genes (2161):
AAAS, AACS, AAGAB, AAMDC, AAMP, AANAT, AAR2, AARS1, AARS2, AARSD1, AASDH, AATF, ABAT, ABCA11P, ABCA12, ABCA15P, ABCA17P, ABCA2, ABCA3, ABCA5, ABCA7, ABCB8, ABCB9, ABCC1, ABCC10,
ABCC5, ABCC8, ABCD1, ABCD2, ABCD3, ABCD4, ABCE1, ABCF2, ABCF3, ABCG4, ABHD11, ABHD12, ABHD13, ABHD14A, ABHD14A-ACY1, ABHD14B, ABHD15, ABHD17A, ABHD17C, ABHD18, ABHD2, ABHD3, ABHD4, ABHD5, ABHD6,
ABI2, ABI3, ABL1, ABL2, ABLIM2, ABRACL, ABT1, ABTB1, ABTB2, ACAA1, ACACA, ACAD10, ACAD11, ACAD8, ACAD9, ACADM, ACADS, ACADSB, ACADVL, ACAP1, ACAP2, ACAP3, ACAT1, ACAT2, ACBD3,
ACBD4, ACBD5, ACBD7, ACD, ACE, ACER2, ACER3, ACIN1, ACKR3, ACLY, ACO1, ACO2, ACOT13, ACOT2, ACOT7, ACOT8, ACOX1, ACOX3, ACP2, ACP6, ACSF2, ACSF3, ACSL1, ACSM3, ACSS1,
ACSS2, ACTA2, ACTB, ACTG1, ACTL6A, ACTN1, ACTN3, ACTN4, ACTR10, ACTR1A, ACTR1B, ACTR2, ACTR3B, ACTR3C, ACTR5, ACTR6, ACTR8, ACTRT3, ACVR1, ACVR1B, ACVR2B, ACY1, ACY3, ACYP1, ACYP2,
ADAM15, ADAM17, ADAM19, ADAM22, ADAM9, ADAMTS10, ADAMTS14, ADAMTS2, ADAMTS3, ADAMTS6, ADAR, ADARB2, ADARB2-AS1, ADAT1, ADAT2, ADAT3, ADCK1, ADCK2, ADCK5, ADCY3, ADD1, ADGRA2, ADGRA3, ADGRB2, ADGRE5,
ADGRF3, ADGRL1, ADH5, ADHFE1, ADI1, ADIPOR1, ADIPOR2, ADISSP, ADK, ADM, ADO, ADORA2A, ADPGK, ADPRM, ADPRS, ADRB1, ADRM1, ADSL, ADSS1, AFF4, AFG3L1P, AFG3L2, AFMID, AFTPH, AGA,
AGAP2, AGBL2, AGBL3, AGBL5, AGFG1, AGFG2, AGGF1, AGK, AGL, AGO1, AGO3, AGO4, AGPAT1, AGPAT2, AGPAT3, AGPAT4, AGRN, AGTPBP1, AGTRAP, AHCTF1, AHCY, AHCYL2, AHDC1, AHI1, AHNAK,
AHNAK2, AHR, AHSA1, AHSG, AIDA, AIFM1, AIG1, AIMP1, AIMP2, AIP, AIRIM, AJM1, AJUBA, AK2, AK7, AK8, AK9, AKAP1, AKAP10, AKAP11, AKAP13, AKAP5, AKAP7, AKAP8, AKAP8L,
AKAP9, AKIP1, AKIRIN1, AKR1A1, AKR7A2, AKT1, AKT1S1, AKT2, AKTIP, ALAD, ALAS1, ALCAM, ALDH16A1, ALDH18A1, ALDH1B1, ALDH4A1, ALDH5A1, ALDH6A1, ALDH9A1, ALDOA, ALG1, ALG10, ALG10B, ALG11, ALG12,
ALG13, ALG14, ALG2, ALG3, ALG6, ALG8, ALG9, ALKBH1, ALKBH2, ALKBH3, ALKBH4, ALKBH6, ALKBH7, ALKBH8, ALMS1, ALPK1, ALS2, ALS2CL, ALYREF, AMACR, AMBRA1, AMDHD1, AMER1, AMFR, AMIGO1,
AMIGO2, AMMECR1L, AMN1, AMOT, AMOTL2, AMPD2, AMPD3, AMZ2, AMZ2P1, ANAPC1, ANAPC10, ANAPC11, ANAPC13, ANAPC15, ANAPC16, ANAPC2, ANAPC4, ANAPC7, ANG, ANGEL1, ANGEL2, ANGPT1, ANGPTL5, ANKDD1A, ANKFY1,
ANKH, ANKHD1, ANKHD1-EIF4EBP3, ANKIB1, ANKLE2, ANKRA2, ANKRD12, ANKRD13D, ANKRD16, ANKRD20A11P, ANKRD20A4P, ANKRD24, ANKRD26, ANKRD27, ANKRD28, ANKRD30BL, ANKRD31, ANKRD33, ANKRD35, ANKRD36, ANKRD36B, ANKRD37, ANKRD39, ANKRD40, ANKRD42,
ANKRD44, ANKRD46, ANKRD49, ANKRD52, ANKRD54, ANKRD6, ANKS1A, ANKS3, ANKS6, ANKZF1, ANO10, ANO6, ANO8, ANP32A-IT1, ANP32E, ANTXR1, ANXA11, ANXA2, ANXA2P2, ANXA2R, ANXA4, ANXA7, AOAH, AOPEP, AP1AR,
AP1B1, AP1G1, AP1G2, AP1M1, AP1S1, AP1S2, AP1S3, AP2A1, AP2A2, AP2B1, AP2M1, AP2S1, AP3D1, AP3M1, AP3M2, AP3S1, AP3S2, AP4B1, AP4E1, AP4S1, AP5M1, AP5S1, AP5Z1, APAF1, APBA3,
APBB1, APBB3, APCDD1, APEH, APEX2, APH1A, APH1B, APIP, APLF, APLN, APLP1, APLP2, APMAP, APOA1, APOA5, APOBEC2, APOBEC3C, APOBEC3D, APOBEC3F, APOBEC3G, APOBEC3H, APOBR, APOL1, APOL6, APOO,
APOOL, APPBP2, APPL1, APPL2, APTX, AQP3, ARAF, ARAP1, ARCN1, AREL1, ARF1, ARF4, ARF5, ARFGAP1, ARFGAP2, ARFGAP3, ARFGEF2, ARFIP1, ARFIP2, ARFRP1, ARG2, ARHGAP1, ARHGAP10, ARHGAP11A, ARHGAP11B,
ARHGAP12, ARHGAP17, ARHGAP18, ARHGAP19, ARHGAP19-SLIT1, ARHGAP22, ARHGAP23, ARHGAP26, ARHGAP29, ARHGAP30, ARHGAP31, ARHGAP33, ARHGAP42, ARHGAP5, ARHGAP5-AS1, ARHGDIA, ARHGEF1, ARHGEF16, ARHGEF17, ARHGEF18, ARHGEF3, ARHGEF40, ARHGEF9, ARID3A, ARID3B,
ARID4B, ARID5A, ARID5B, ARIH1, ARIH2, ARIH2OS, ARL1, ARL13B, ARL14EP, ARL15, ARL16, ARL2, ARL2-SNX15, ARL2BP, ARL3, ARL4D, ARL5A, ARL5C, ARL6, ARL6IP1, ARL6IP4, ARL6IP5, ARL8A, ARMC1, ARMC10,
ARMC2, ARMC5, ARMC6, ARMC7, ARMC8, ARMC9, ARMCX3, ARMCX5, ARMCX5-GPRASP2, ARMCX6, ARMH1, ARMH3, ARMH4, ARNT, ARPC1A, ARPC1B, ARPC3, ARPC4, ARPC4-TTLL3, ARRB1, ARRB2, ARRDC1, ARRDC1-AS1, ARRDC2, ARRDC3,
ARSA, ARSG, ARSK, ARV1, ARVCF, ASAH1, ASAP1, ASAP2, ASAP3, ASB1, ASB13, ASB16-AS1, ASB3, ASB6, ASB7, ASB8, ASB9, ASCC1, ASCC2, ASF1B, ASGR1, ASH1L, ASH2L, ASIC1, ASIC2,
ASIC4, ASL, ASMT, ASPH, ASPHD1, ASPHD2, ASPSCR1, ASXL2, ATAD1, ATAD2B, ATAD3A, ATAD3B, ATAD5, ATE1, ATF1, ATF3, ATF4, ATF5, ATF6B, ATF7, ATF7IP, ATF7IP2, ATG10, ATG101, ATG12,
ATG13, ATG14, ATG16L1, ATG16L2, ATG2A, ATG2B, ATG3, ATG4A, ATG4B, ATG4C, ATG4D, ATG7, ATG9A, ATIC, ATL2, ATM, ATMIN, ATOH8, ATOX1, ATP11A, ATP11B, ATP13A1, ATP13A2, ATP1A1-AS1, ATP1A3,
ATP1B1, ATP1B2, ATP2A1, ATP2A3, ATP5F1A, ATP5F1B, ATP5F1C, ATP5F1D, ATP5F1E, ATP5IF1, ATP5MC1, ATP5MC2, ATP5MC3, ATP5ME, ATP5MG, ATP5MJ, ATP5PB, ATP5PD, ATP5PF, ATP5PO, ATP6AP1, ATP6AP2, ATP6V0A1, ATP6V0A2, ATP6V0B,
ATP6V0CP3, ATP6V0D1, ATP6V0E1, ATP6V0E2, ATP6V1C1, ATP6V1D, ATP6V1E1, ATP6V1F, ATP6V1G2, ATP7A, ATP7B, ATP8A1, ATP8B1, ATP8B2, ATP8B3, ATP9B, ATPAF1, ATPAF2, ATR, ATRAID, ATRIP, ATRN, ATRNL1, ATXN1, ATXN10,
ATXN1L, ATXN2, ATXN2L, ATXN3, ATXN7, ATXN7L1, ATXN7L2, ATXN7L3, ATXN7L3B, AUH, AUNIP, AUP1, AURKA, AURKAIP1, AURKB, AVEN, AVL9, AVPI1, AVPR2, AXDND1, AXIN1, AZGP1P1, AZIN2, B2M, B3GALNT2,
B3GALT6, B3GAT3, B3GLCT, B3GNT1, B4GALT1, B4GALT3, B4GALT4, B4GALT5, B4GALT6, B4GALT7, B9D1, B9D2, BABAM1, BABAM2, BACC1, BACE1, BACE2, BACH2, BAD, BAG1, BAG2, BAG3, BAG4, BAG5, BAHD1,
BAIAP2, BAK1, BANF1, BAP1, BARD1, BATF, BATF3, BAX, BAZ1B, BAZ2A, BAZ2B, BBIP1, BBLN, BBOF1, BBS1, BBS10, BBS12, BBS2, BBS4, BBS5, BBS7, BBS9, BCAP29, BCAP31, BCAS2,
BCAS3, BCAS4, BCAT2, BCCIP, BCDIN3D, BCHE, BCKDHA, BCKDHB, BCKDK, BCL2A1, BCL2L12, BCL2L13, BCL3, BCL6B, BCL7A, BCL7B, BCL7C, BCL9, BCO1, BCRP2, BCS1L, BDH2, BDNF-AS, BDP1, BECN1,
BEGAIN, BEND3, BET1, BET1L, BEX4, BFAR, BHLHE23, BHLHE41, BICD1, BICD2, BICDL1, BICDL3P, BIK, BIN1, BIN3, BIRC2, BIRC3, BIRC5, BIVM-ERCC5, BLCAP, BLM, BLMH, BLOC1S1, BLOC1S1-RDH5, BLOC1S2,
BLOC1S3, BLOC1S4, BLOC1S5, BLOC1S5-TXNDC5, BLOC1S6, BLVRA, BLVRB, BLZF1, BMAL1, BMAL2, BMF, BMI1, BMP1, BMP8A, BMPR1A, BMPR1B, BMPR2, BMS1, BMS1P4, BNC2, BNIP1, BNIP2, BNIP3L, BOD1L1, BOLA1,
BOLA3, BOLA3-DT, BOP1, BORA, BORCS6, BORCS7, BORCS7-ASMT, BPGM, BPHL, BPI, BPNT1, BRAF, BRAP, BRAT1, BRCA1, BRCA2, BRCC3, BRD1, BRD3, BRD8, BRD9, BRF1, BRF2, BRI3, BRI3BP,
BRIP1, BRIX1, BRK1, BRME1, BRMS1, BRMS1L, BROX, BRPF1, BRWD1, BRWD3, BSCL2, BSDC1, BSN, BSN-DT, BSPRY, BST1, BST2, BTBD10, BTBD19, BTBD2, BTBD3, BTBD6, BTBD7, BTBD8, BTBD9,
BTD, BTF3, BTG2, BTN2A1, BTN2A2, BTN2A3P, BTN3A1, BTN3A2, BTN3A3, BTRC, BUB1B, BUD13, BUD31, BZW1, BZW2, C10orf55, C10orf88, C10orf95, C11orf24, C11orf40, C11ORF48, C11orf65, C11orf68, C11orf71, C11orf91,
C11orf96, C12orf42, C12orf43, C12orf57, C12orf60, C14orf119, C14orf93, C15orf40, C15orf61, C15orf62, C16orf46, C16orf54, C16orf86, C16orf95, C17orf100, C17orf58, C17orf75, C18ORF21, C18orf32, C18orf54, C19orf12, C19orf25, C19orf44, C19orf47, C19orf48P,
C19orf53, C19orf73, C1D, C1GALT1, C1GALT1C1, C1orf122, C1orf159, C1orf174, C1orf198, C1orf21, C1orf216, C1orf220, C1orf35, C1orf50, C1orf52, C1orf53, C1orf56, C1orf74, C1QBP, C1QL1, C1QL4, C1QTNF1, C1QTNF6, C1R, C1RL,
C1RL-AS1, C20orf144, C20orf203, C20orf96, C21orf58, C21orf91, C22orf23, C22orf39, C22orf46P, C2CD2, C2CD2L, C2CD3, C2CD4B, C2CD4C, C2CD5, C2orf15, C2orf42, C2orf68, C2orf69, C2orf76, C3AR1, C4BPB, C4orf33, C4orf36, C4orf46,
C5orf15, C5orf22, C5orf24, C5orf34, C6orf118, C6orf120, C6orf52, C6orf89, C7orf25, C8G, C8orf33, C8orf58, C8orf76, C9orf163, C9orf40, C9orf43, C9orf50, C9orf72, C9orf78, CA11, CA13, CA14, CA5BP1, CA6, CAAP1,
CAB39, CAB39L, CABIN1, CABLES1, CABLES2, CABP1, CACFD1, CACNA1C, CACNA1S, CACNA2D2, CACNB1, CACTIN, CAD, CADM4, CAGE1, CALCOCO1, CALCOCO2, CALCRL, CALHM2, CALM1, CALM3, CALR3, CAMK1D, CAMK2D, CAMK2G,
CAMK2N2, CAMKK1, CAMKMT, CAMKV, CAMLG, CAMSAP1, CAMSAP2, CAMTA1, CAMTA2, CAND2, CANT1, CANX, CAP1, CAPN1, CAPN10, CAPN15, CAPN5, CAPN7, CAPNS1, CAPRIN2, CAPS2, CAPZA1, CAPZB, CARD11, CARD16,
CARD19, CARD8, CARF, CARM1, CARS1, CARS2, CASC3, CASKIN1, CASKIN2, CASP10, CASP3, CASP4, CASP6, CASP7, CASP8, CASP8AP2, CASP9, CAST, CASZ1, CAT, CATSPER4, CATSPERD, CATSPERE, CATSPERG, CBFA2T2,
CBL, CBLB, CBLL1, CBLN3, CBR3, CBR4, CBX1, CBX2, CBX3, CBX4, CBX5, CBX6, CBX7, CBY1, CC2D1A, CC2D1B, CC2D2B, CCAR1, CCDC102A, CCDC102B, CCDC106, CCDC116, CCDC117, CCDC121, CCDC122,
CCDC124, CCDC126, CCDC127, CCDC13, CCDC134, CCDC136, CCDC137, CCDC14, CCDC141, CCDC142, CCDC144BP, CCDC146, CCDC148, CCDC149, CCDC15, CCDC150, CCDC157, CCDC159, CCDC163, CCDC167, CCDC171, CCDC174, CCDC180, CCDC181, CCDC184,
CCDC186, CCDC22, CCDC24, CCDC28A, CCDC28B, CCDC32, CCDC38, CCDC39, CCDC40, CCDC42, CCDC43, CCDC47, CCDC51, CCDC57, CCDC59, CCDC6, CCDC61, CCDC66, CCDC7, CCDC71, CCDC71L, CCDC73, CCDC74A, CCDC74B, CCDC77,
CCDC78, CCDC82, CCDC83, CCDC85B, CCDC85C, CCDC86, CCDC87, CCDC9, CCDC90B, CCDC92, CCDC93, CCDC97, CCL1, CCL27, CCM2, CCNC, CCNDBP1, CCNE1, CCNF, CCNG1, CCNH, CCNJ, CCNJL, CCNK, CCNL2,
CCNO, CCNYL1, CCR1, CCR5, CCR7, CCR8, CCR9, CCRL2, CCS, CCT2, CCT3, CCT4, CCT5, CCT6A2P, CCT6A3P, CCT6B, CCT7, CCT8, CCZ1, CCZ1B, CD109, CD151, CD164, CD19, CD1A,
CD1B, CD1C, CD1D, CD1E, CD2, CD248, CD274, CD28, CD2AP, CD2BP2, CD300A, CD320, CD3D, CD3G, CD46, CD48, CD55, CD58, CD59, CD63, CD68, CD69, CD7, CD70, CD72,
CD79B, CD83, CD84, CD8A, CD99L2, CDAN1, CDC123, CDC14A, CDC16, CDC20, CDC20B, CDC23, CDC25B, CDC25C, CDC26, CDC34, CDC37, CDC37L1, CDC40, CDC42, CDC42BPG, CDC42EP2, CDC42EP3, CDC42EP4, CDC42SE1,
CDC42SE2, CDC45, CDC5L, CDC6, CDC73, CDCA2, CDCA3, CDCA8, CDH15, CDH17, CDH2, CDH24, CDHR2, CDIN1, CDIPT, CDK10, CDK11A, CDK11B, CDK16, CDK17, CDK18, CDK19, CDK2AP1, CDK4, CDK5,
CDK5R1, CDK5RAP1, CDK5RAP2, CDK5RAP3, CDK7, CDK8, CDK9, CDKAL1, CDKL1, CDKL4, CDKL5, CDKN2AIP, CDKN2C, CDKN2D, CDKN3, CDNF, CDON, CDPF1, CDR2L, CDS2, CEACAM1, CEBPB, CEBPE, CEBPG, CECR3,
CELF1, CELF5, CELSR2, CEMP1, CENATAC, CENPA, CENPB, CENPBD1P, CENPE, CENPH, CENPI, CENPL, CENPN, CENPO, CENPP, CENPQ, CENPS, CENPS-CORT, CENPV, CEP104, CEP112, CEP120, CEP126, CEP128, CEP131,
CEP135, CEP152, CEP162, CEP164, CEP170, CEP19, CEP250, CEP290, CEP350, CEP41, CEP44, CEP55, CEP57, CEP57L1, CEP63, CEP68, CEP70, CEP72, CEP76, CEP83, CEP85, CEP89, CEP97, CERCAM, CERK,
CERS2, CERS5, CERS6, CERT1, CES2, CES3, CETN2, CETN3, CETN4P, CFAP119, CFAP184, CFAP206, CFAP210, CFAP263, CFAP276, CFAP298, CFAP36, CFAP410, CFAP418, CFAP52, CFAP53, CFAP57, CFAP58, CFAP61, CFAP68,
CFAP73, CFAP77, CFAP97, CFDP1, CFH, CFL1, CFL1P1, CFL2, CFLAR-AS1, CGN, CGRRF1, CH25H, CHAC1, CHAC2, CHAF1A, CHAF1B, CHAT, CHCHD1, CHCHD10, CHCHD2, CHCHD3, CHCHD4, CHCHD6, CHCHD7, CHD2,
CHD3, CHD6, CHD8, CHD9, CHEK2, CHERP, CHFR, CHIC1, CHKA, CHKB, CHKB-CPT1B, CHLSN, CHM, CHMP1A, CHMP1B, CHMP2A, CHMP2B, CHMP3, CHMP4A, CHMP4B, CHMP5, CHMP6, CHN1, CHN2, CHP1,
CHPF, CHPF2, CHPT1, CHRAC1, CHRNA3, CHRNA5, CHRNA6, CHRNB1, CHRNB2, CHRNE, CHST12, CHST13, CHST14, CHST15, CHST7, CHTF18, CHTF8, CHTOP, CHUK, CHURC1, CHURC1-FNTB, CIAO1, CIAPIN1, CIB1, CIB2,
CIDECP1, CIMIP2C, CIMIP5, CIMIP6, CINP, CIPC, CIRBP-AS1, CIRSR, CISD1, CISD2, CISD3, CIT, CITED2, CIZ1, CKAP2L, CKAP4, CKAP5, CKB, CKMT2, CKS1B, CLASP1, CLASP2, CLASRP, CLBA1, CLCC1,
CLCF1, CLCN2, CLCN3, CLCN6, CLCN7, CLDN12, CLDND1, CLEC11A, CLEC12A, CLEC16A, CLEC4A, CLGN, CLHC1, CLIC2, CLIP1, CLIP2, CLIP4, CLK2, CLK4, CLMB, CLMN, CLN3, CLN5, CLN6, CLN8,
CLNS1A, CLOCK, CLP1, CLPB, CLPP, CLPTM1, CLPX, CLSTN1, CLSTN3, CLTA, CLTB, CLTCL1, CLUH, CLUHP3, CLYBL, CMAHP, CMAS, CMC1, CMC2, CMC4, CMPK1, CMPK2, CMSS1, CMTM2, CMTM4,
CMTM6, CMTM7, CMTM8, CMTR1, CMTR2, CNEP1R1, CNIH2, CNIH3, CNIH4, CNKSR2, CNN2, CNOT1, CNOT10, CNOT11, CNOT2, CNOT3, CNOT4, CNOT8, CNP, CNPPD1, CNPY2, CNPY3, CNPY4, CNST, CNTD1,
CNTLN, CNTROB, COA1, COA3, COA4, COA5, COA6, COA7, COA8, COBLL1, COG1, COG2, COG3, COG5, COG6, COG7, COG8, COIL, COL1A1, COL27A1, COL5A1, COL6A1, COL9A2, COLGALT1, COLQ,
COMMD1, COMMD10, COMMD2, COMMD4, COMMD5, COMMD6, COMMD7, COMMD8, COMMD9, COMT, COMTD1, COPA, COPB1, COPB2, COPE, COPG1, COPG2, COPRS, COPS2, COPS3, COPS5, COPS7A, COPS8, COPZ1, COQ10A,
COQ10B, COQ2, COQ3, COQ4, COQ5, COQ6, COQ7, COQ8A, COQ8B, COQ9, CORIN, CORO1A, CORO1C, CORO2A, CORO6, CORO7, CORO7-PAM16, COTL1, COX10, COX11, COX14, COX15, COX17, COX18, COX19,
COX4I1, COX5A, COX5B, COX6A1, COX6B1, COX6C, COX7A2, COX7A2L, COX7B, COX7C, COX8A, CPA6, CPAP, CPD, CPEB2, CPEB3, CPEB4, CPED1, CPLANE1, CPLX3, CPNE2, CPNE3, CPNE5, CPNE7, CPOX,
CPPED1, CPS1, CPSF1, CPSF2, CPSF3, CPSF4, CPSF7, CPT1A, CPT2, CPTP, CPVL, CPXCR1, CR1, CR2, CRABP2, CRACR2A, CRACR2B, CRAMP1, CRAT, CRBN, CRCP, CREB1, CREB3, CREB3L2, CREBL2,
CREBRF, CREG1, CREG2, CRELD1, CRELD2, CREM, CRIP2, CRIPT, CRISPLD2, CRK, CRLF2, CRLF3, CRLS1, CRNDE, CROCC, CROT, CRTAP, CRTC1, CRTC2, CRTC3, CRY1, CRY2, CRYGN, CRYL1, CRYM,
CRYZ, CRYZL1, CS, CSAD, CSF1, CSGALNACT2, CSK, CSMD3, CSNK1G1, CSNK1G2, CSNK2A2, CSPP1, CSRNP2, CSRP1, CST7, CSTB, CSTF1, CSTF2, CSTF2T, CSTPP1, CTBP1, CTBP1-DT, CTBP2, CTBS, CTC1,
CTCF, CTDNEP1, CTDP1, CTDSP1, CTDSPL, CTDSPL2, CTH, CTIF, CTLA4, CTNNAL1, CTNNBIP1, CTNNBL1, CTNND1, CTNS, CTPS2, CTR9, CTRB1, CTSA, CTSB, CTSG, CTSH, CTSO, CTSS, CTSZ, CTTN,
CTTNBP2NL, CTU1, CTU2, CTXN1, CUEDC2, CUL1, CUL2, CUL4A, CUL7, CUL9, CUTC, CUX1, CWC15, CWC22, CWC25, CWC27, CWF19L1, CWF19L2, CXCL1, CXCL16, CXCL2, CXCL3, CXCR3, CXCR4, CXCR6,
CXorf38, CXorf58, CXorf65, CYB561A3, CYB561D1, CYB561D2, CYB5A, CYB5B, CYB5D1, CYB5D2, CYB5R1, CYB5R3, CYB5R4, CYB5R5, CYBA, CYBC1, CYBRD1, CYCS, CYFIP1, CYP20A1, CYP2U1, CYP46A1, CYP4V2, CYP51A1, CYREN,
CYS1, CYSRT1, CYSTM1, CYTH1, CYTH2, CYTH3, CYTH4, CZIB, D2HGDH, DAAM1, DAB2, DACH1, DACT3, DAD1, DAGLB, DANCR, DAP, DAP3, DAPK2, DAPK3, DAPL1, DARS2, DAZAP1, DAZAP2, DBF4B,
DBI, DBIL5P, DBN1, DBNDD1, DBNDD2, DBNL, DBP, DBR1, DBT, DCAF10, DCAF11, DCAF12, DCAF13, DCAF15, DCAF17, DCAF4, DCAF5, DCAF6, DCAF7, DCAKD, DCBLD2, DCDC1, DCLK3, DCLRE1A, DCLRE1B,
DCLRE1C, DCP1A, DCP1B, DCPH1, DCPS, DCTN1, DCTN2, DCTN3, DCTN4, DCTN5, DCTN6, DCTPP1, DCUN1D1, DCUN1D2, DCUN1D3, DCUN1D4, DCUN1D5, DCXR, DDA1, DDAH1, DDAH2, DDB1, DDB2, DDHD2, DDI2,
DDIT3, DDIT4, DDN, DDO, DDOST, DDRGK1, DDX1, DDX10, DDX11, DDX11L10, DDX11L2, DDX12P, DDX18, DDX19A, DDX20, DDX23, DDX25, DDX27, DDX28, DDX31, DDX39A, DDX41, DDX42, DDX46, DDX47,
DDX49, DDX50, DDX51, DDX52, DDX54, DDX55, DDX56, DDX59, DDX60, DDX60L, DEAF1, DECR1, DEDD, DEDD2, DEF8, DEGS1, DELEC1, DENND1A, DENND1C, DENND3, DENND4A, DENND4B, DENND5A, DENND5B, DENND6B,
DENR, DEPDC1, DEPDC1B, DEPDC4, DEPDC5, DEPTOR, DERA, DERL2, DERL3, DESI1, DET1, DEXI, DFFA, DFFB, DGAT1, DGCR2, DGCR6, DGCR6L, DGKA, DGKD, DGKE, DGKH, DGKQ, DGKZ, DGLUCY,
DHCR24, DHCR7, DHDDS, DHDH, DHFR, DHFR2, DHODH, DHPS, DHRS1, DHRS11, DHRS12, DHRS13, DHRS3, DHRS4, DHRS4-AS1, DHRS4L1, DHRS4L2, DHRS7, DHRS7B, DHTKD1, DHX29, DHX30, DHX33, DHX34, DHX35,
DHX37, DHX38, DHX40, DHX57, DHX58, DHX8, DIABLO, DIMT1, DIP2A, DIP2B, DIS3, DIS3L, DIS3L2, DISC1, DISP1, DISP2, DIXDC1, DKFZP434A062, DLAT, DLEC1, DLEU1, DLEU2, DLEU7, DLG1, DLG2,
DLG4, DLG5, DLGAP2, DLGAP5, DLL1, DLST, DLX1, DLX2, DLX3, DMAC2, DMAC2L, DMAP1, DMC1, DMWD, DMXL2, DNA2, DNAAF19, DNAAF2, DNAAF5, DNAAF8, DNAAF9, DNAH14, DNAH3, DNAH7, DNAI1,
DNAI7, DNAJA2, DNAJA3, DNAJB1, DNAJB12, DNAJB14, DNAJB2, DNAJB4, DNAJB5, DNAJB9, DNAJC1, DNAJC10, DNAJC11, DNAJC12, DNAJC13, DNAJC14, DNAJC15, DNAJC16, DNAJC17, DNAJC18, DNAJC19, DNAJC2, DNAJC21, DNAJC22, DNAJC24,
DNAJC27, DNAJC27-AS1, DNAJC28, DNAJC3, DNAJC30, DNAJC5, DNAJC7, DNAJC8, DNAJC9, DOCK8-AS1, DORIP1, DRC12, DRC2, EMSY, EOLA1, EOLA2, EPOP, ERG28, ESS2, FAAP100, FAAP24, FAM241A, FERRY3, FIMP1, FIRRM,
FMC1, FNDC11, FSAF1, GATD3, GOLM2, GON7, GPAT4, GRK3, GSDME, HDIP1, HIKESHI, HPF1, HROB, IFT38, ILRUN, INTS11, INTS13, INTS15, INTS6L, JAML, JHY, KAT14, KICS2, KNL1, KYAT1,
LIAT1, LINC01621, LINC02693, LINC02694, LINC02716, LINC02875, LINC02908, LINC02913, LINC03040, LTAP1, MAIP1, MAPDA, MCUB, METTL26, MICOS13, MIR1915HG, MIR3667HG, MISO1, MIX23, MOSMO, MRNIP, MTNAP1, MTRES1, MTRFR, MYG1,
NAXD, NAXE, NCBP3, NDUFAF8, NICOL1, NKAPD1, NOCT, NOPCHAP1, ODAD1, ODAD2, ODAD3, ODR4, PAXX, PCOTH, PEX39, PGGHG, PHAF1, PIERCE1, PJVK, POLR1G, PRMT2IP, QNG1, RAB5IF, RBIS, REX1BD,
RIGI, RIMOC1, RLIG1, RMC1, RMP64, RPP38-DT, RTL10, RUSF1, S1PR3, SAMTOR, SELENOH, SGF29, SHFL, SHLD1, SLC49A4, SLF1, SLIRP-OT1, SMIM29, SNHG32, SPACA9, SPINDOC, SPMIP4, SPOUT1, SPRING1, STEEP1,
STMP1, SVBP, TASL, TEDC1, TEDC2, TIMM29, TLE5, TMEM250, TMEM266, TMEM267, TMEM268, TOP6BL, TRAPPC14, TRIR, TRMO, TSLIG2, TWNK, UQCC6, UTP25, UTP4, VMA22, VPS35L, VPS50, WASHC3, WDCP,
XTBD1, YJU2, YJU2B, YWHAH-AS1, ZFTA, ZFTRAF1, ZNF22-AS1, ZNG1A, ZNG1B, ZNG1C, ZNG1E
